Organism: Homo sapiens
Source: Harmonizome dataset DISEASES Text-mining Gene-Disease Association Evidence Scores
Set type: disease
Association: gene-disease associations from automated text-mining of biomedical literature
Measurement: association by text-mining

Genes (135):
ABCA4 GUCY2D CRX GUCA1A RIMS1 RPGRIP1 GUCA1B RPGR CNNM4 GUCA2A KCNV2 AIPL1 CFAP418 CERKL POC1B NPR1 GUCY2C UNC119 ALMS1 CDHR1 TULP1 ATXN7 DNAJB12 PRPH2 ADAM9
KLHL23 CRB1 CACNA1F PDE6C RPE65 CNGB3 CNNM1 GNAT2 EYS RHO ARL2 ROM1 NPHP4 NRL ELOVL4 PCYT1A GNGT2 CERK PDE6H PITPNM3 LCA5 NMNAT1 RIMS2 BTAF1 RAB28
PLIN2 CEP290 GUCY2F GABRR1 DUSP26 CNNM2 RAB3A FAM161A PCARE RD3 IMPG1 COG6 PJVK ADAMTS18 USH2A CABP4 CNGA3 SPATA7 WDR19 MYO5B SLC19A2 PDE6G RPS3 KIN PROM1
RDH8 ARL3 MNX1 PDE6D LARGE2 RBP3 PDE6A PRNT SEMA4A BBS5 C1QTNF5 RDH12 PITPNM1 OFD1 DUSP3 TIMP3 FSCN2 SLC25A18 OTOF SKP1 PABPC1 SYT1 AHI1 GRK1 HESX1
RDH5 BACE1 SIGLEC10 TUB LCK OMD MKKS NEUROD1 EFEMP1 PDE6B NR2E3 CRABP2 RLBP1 DLL1 MERTK SP4 ENAM GNB1 NPHP1 KCNJ10 GPR162 BANF1 RCVRN KCNAB2 SALL4
HMOX2 ACTN4 AMELY PITX2 MSX2 ABCA1 NPTX2 AMELX CLN3 BEST1

Set: cone-rod dystrophy
A retinal degeneration that is an inherited progressive disease that causes deterioration of the cone and rod photoreceptor cells and often results in blindness. (Human Disease Ontology, DOID_0050572)
